deSUMOylase activity (GO:0016929)
Homo sapiens, miEAA, GO Annotations indirect mature

microRNAs (207):
hsa-miR-34a-5p, hsa-miR-5579-3p, hsa-miR-149-3p, hsa-miR-6795-5p, hsa-miR-140-3p, hsa-miR-20a-5p, hsa-miR-3154, hsa-miR-6894-5p, hsa-miR-208a-5p, hsa-miR-548t-5p, hsa-let-7b-3p, hsa-miR-4516, hsa-miR-6794-5p, hsa-miR-3612, hsa-miR-20b-5p, hsa-miR-2467-3p, hsa-miR-3163, hsa-miR-6756-5p, hsa-miR-133a-3p, hsa-let-7f-1-3p, hsa-miR-4537, hsa-let-7a-3p, hsa-miR-548n, hsa-miR-192-5p, hsa-miR-296-3p,
hsa-miR-4717-5p, hsa-miR-27b-3p, hsa-miR-516b-3p, hsa-miR-6893-5p, hsa-miR-3202, hsa-miR-183-5p, hsa-miR-93-5p, hsa-miR-320a-3p, hsa-miR-4763-3p, hsa-miR-98-3p, hsa-miR-7162-5p, hsa-miR-4733-5p, hsa-miR-92a-2-5p, hsa-miR-6797-5p, hsa-miR-4747-5p, hsa-miR-6731-5p, hsa-miR-6779-5p, hsa-miR-5196-5p, hsa-miR-6788-5p, hsa-miR-490-3p, hsa-miR-6130, hsa-miR-3613-3p, hsa-miR-450a-1-3p, hsa-miR-3122, hsa-miR-4797-3p,
hsa-miR-4745-5p, hsa-miR-5698, hsa-miR-590-3p, hsa-miR-5010-5p, hsa-miR-6511a-5p, hsa-miR-1275, hsa-miR-30c-2-3p, hsa-miR-4729, hsa-miR-193a-3p, hsa-miR-1185-2-3p, hsa-miR-3689b-3p, hsa-miR-17-5p, hsa-miR-4665-5p, hsa-miR-6887-5p, hsa-miR-4723-5p, hsa-miR-1224-3p, hsa-miR-6499-3p, hsa-miR-944, hsa-miR-6129, hsa-miR-3689c, hsa-miR-6808-5p, hsa-miR-3179, hsa-miR-4257, hsa-miR-4716-3p, hsa-miR-6799-5p,
hsa-miR-4725-3p, hsa-miR-6766-5p, hsa-miR-30c-1-3p, hsa-miR-6516-5p, hsa-miR-5703, hsa-miR-4264, hsa-miR-455-3p, hsa-miR-4635, hsa-miR-1827, hsa-miR-1207-5p, hsa-miR-1306-5p, hsa-miR-18a-3p, hsa-miR-4525, hsa-miR-190a-3p, hsa-miR-3124-3p, hsa-miR-3913-5p, hsa-miR-3175, hsa-miR-193b-3p, hsa-miR-1264, hsa-miR-6785-5p, hsa-miR-6782-5p, hsa-miR-578, hsa-miR-4472, hsa-miR-4728-5p, hsa-miR-4284,
hsa-miR-5681a, hsa-miR-324-5p, hsa-miR-6885-3p, hsa-miR-6883-5p, hsa-miR-3689a-3p, hsa-miR-6856-5p, hsa-miR-548az-5p, hsa-miR-940, hsa-miR-6758-5p, hsa-miR-6878-5p, hsa-miR-6770-5p, hsa-miR-4795-3p, hsa-miR-548aq-3p, hsa-miR-145-5p, hsa-miR-1910-3p, hsa-miR-223-5p, hsa-miR-4434, hsa-miR-548am-3p, hsa-miR-185-3p, hsa-miR-675-3p, hsa-miR-519d-3p, hsa-miR-216a-3p, hsa-miR-106b-5p, hsa-miR-7111-5p, hsa-miR-30d-5p,
hsa-miR-4756-5p, hsa-miR-548ah-3p, hsa-miR-548ae-3p, hsa-miR-1321, hsa-miR-4271, hsa-miR-6083, hsa-miR-1909-3p, hsa-miR-297, hsa-miR-138-5p, hsa-miR-6744-5p, hsa-miR-4709-3p, hsa-miR-6870-5p, hsa-miR-6127, hsa-miR-511-3p, hsa-miR-6780a-5p, hsa-miR-3681-3p, hsa-miR-5009-3p, hsa-miR-4694-5p, hsa-miR-567, hsa-miR-6829-5p, hsa-miR-208b-5p, hsa-miR-744-5p, hsa-miR-548aj-3p, hsa-miR-1273h-5p, hsa-miR-6513-5p,
hsa-miR-6733-5p, hsa-miR-6780b-5p, hsa-miR-370-5p, hsa-miR-30b-3p, hsa-miR-4510, hsa-let-7f-2-3p, hsa-miR-6739-5p, hsa-miR-3605-5p, hsa-miR-3153, hsa-miR-887-5p, hsa-miR-1277-5p, hsa-miR-4447, hsa-miR-98-5p, hsa-miR-4282, hsa-miR-30c-5p, hsa-miR-625-5p, hsa-let-7d-5p, hsa-miR-1249-5p, hsa-miR-375-3p, hsa-miR-7106-5p, hsa-miR-526b-5p, hsa-miR-3924, hsa-miR-650, hsa-miR-3191-5p, hsa-miR-216b-5p,
hsa-miR-516a-3p, hsa-miR-4768-3p, hsa-miR-5002-3p, hsa-miR-6825-5p, hsa-miR-4739, hsa-miR-5571-5p, hsa-miR-6873-5p, hsa-miR-128-3p, hsa-miR-27a-3p, hsa-miR-24-3p, hsa-miR-7851-3p, hsa-miR-548x-3p, hsa-miR-4734, hsa-miR-6133, hsa-miR-3192-5p, hsa-miR-1972, hsa-miR-5011-5p, hsa-miR-1256, hsa-miR-1185-1-3p, hsa-miR-500b-3p, hsa-miR-4481, hsa-miR-6722-3p, hsa-miR-8085, hsa-miR-561-3p, hsa-miR-4749-5p,
hsa-miR-548j-3p, hsa-miR-4706, hsa-miR-6804-5p, hsa-miR-5580-3p, hsa-miR-410-3p, hsa-miR-604, hsa-miR-4789-5p
